Organism: Caenorhabditis elegans
Source: WormEnrichr library GO Biological Process GeneRIF
Set type: genes linked to the term through PubMed papers that mention both

Genes (10):
pmk-3, npr-9, glr-1, dnj-17, rpm-1, aak-2, magi-1, klp-4, daf-7, cmk-1

Gene set: regulation of glutamate receptor signaling pathway (GO:1900449)
